Disease: Rahman Syndrome
Species: Homo sapiens
Database: Rat Genome Database disease ontology annotations
Description: This is a disease characterized by mild to severe intellectual disability associated with variable somatic overgrowth manifest as increased birth length, height, weight, and/or head circumference.
Identifier: DOID:9002839
Synonyms: H1-4-RELATED CONDITION; HIST1H1E-RELATED NEURODEVELOPMENTAL DISORDER WITH MULTIPLE ANOMALIES; RMNS
Parent terms: is a intellectual disability; is a syndrome; is a Gigantism
Evidence codes: IAGP association of genotype and phenotype

Genes annotated directly (1):
- H1-4 (H1.4 linker histone, cluster member): IAGP from ClinVar; IAGP from OMIM; IAGP from ClinVar PMID:23945933; 3 more
